# nephronophthisis 18

Organism: Xenopus laevis
Source: Alliance of Genome Resources disease annotations
Evidence codes: IEA electronic annotation

A nephronophthisis that has material basis in homozygous or compound heterozygous mutation in the CEP83 gene on chromosome 12q22.

Associated genes (2):
- cep83.L (centrosomal protein 83kDa L homeolog): implicated via orthology, IEA based on CEP83 (Hsa)
- cep83.S (centrosomal protein 83kDa S homeolog): implicated via orthology, IEA based on CEP83 (Hsa)

Identifier: DOID:0111125
Synonyms: CEP83-RELATED CONDITION; NPHP18
Parent terms: is a nephronophthisis
